# mitochondrial ATP-gated potassium channel complex

Organism: Mus musculus
Source: Gene Ontology annotations
Aspect: cellular component
Evidence codes: IEA electronic annotation; IPI physical interaction; ISO sequence orthology; ISS sequence or structural similarity

A protein-containing complex that is capable of the ATP-dependent diffusion of a potassium ion across the mitochondrial inner membrane.

Genes annotated directly (2):
- Abcb8 (ATP-binding cassette, sub-family B member 8): part of, IPI PMID:31435016; ISS; IEA; ISO
- Ccdc51 (coiled-coil domain containing 51): part of, IPI PMID:31435016; IEA; ISO

Identifier: GO:0062157
Parent terms: is a potassium channel complex
